# proteoglycan biosynthetic process

Organism: Sus scrofa
Source: Gene Ontology annotations
Aspect: biological process
Evidence codes: IBA biological aspect of ancestor; IEA electronic annotation

The chemical reactions and pathways resulting in the formation of proteoglycans, any glycoprotein in which the carbohydrate units are glycosaminoglycans.

Genes annotated directly (2):
- CANT1 (calcium activated nucleotidase 1): involved in, IBA; IEA
- CHST8 (carbohydrate sulfotransferase 8): involved in, IBA; IEA

Genes annotated directly: involved in, IBA (6):
- CHST10 (carbohydrate sulfotransferase 10)
- CHST11 (carbohydrate sulfotransferase 11)
- CHST12 (carbohydrate sulfotransferase 12)
- CHST13 (carbohydrate sulfotransferase 13)
- CHST9 (carbohydrate sulfotransferase 9)
- FAM20B (FAM20B glycosaminoglycan xylosylkinase)

Genes annotated directly: involved in, IEA (4):
XYLT1 CSGALNACT2 B3GALT6 XYLT2

Further genes annotated to more specific terms (37):
- NDST2 (N-deacetylase and N-sulfotransferase 2)
- CHST1 (carbohydrate sulfotransferase 1)
- CHST7 (carbohydrate sulfotransferase 7)
- LOC100522551
- B3GAT1 (beta-1,3-glucuronyltransferase 1)
- HS2ST1 (heparan sulfate 2-O-sulfotransferase 1)
- CSGALNACT1 (chondroitin sulfate N-acetylgalactosaminyltransferase 1)
- HS3ST2 (heparan sulfate-glucosamine 3-sulfotransferase 2)
- PXYLP1 (2-phosphoxylose phosphatase 1)
- GLCE (glucuronic acid epimerase)
- LOC100517735
- HS3ST4 (heparan sulfate-glucosamine 3-sulfotransferase 4)
- HS6ST1 (heparan sulfate 6-O-sulfotransferase 1)
- CHSY3 (chondroitin sulfate synthase 3)
- HS6ST3 (heparan sulfate 6-O-sulfotransferase 3)
- HS3ST6 (heparan sulfate-glucosamine 3-sulfotransferase 6)
- B3GAT2 (beta-1,3-glucuronyltransferase 2)
- EXT2 (exostosin glycosyltransferase 2)
- NDST4 (N-deacetylase and N-sulfotransferase 4)
- HS3ST3A1 (heparan sulfate-glucosamine 3-sulfotransferase 3A1)
- CHSY1 (chondroitin sulfate synthase 1)
- DSE (dermatan sulfate epimerase)
- SLC35B2 (solute carrier family 35 member B2)
- B3GAT3 (beta-1,3-glucuronyltransferase 3)
- B3GNT7 (UDP-GlcNAc:betaGal beta-1,3-N-acetylglucosaminyltransferase 7)
- CHPF (chondroitin polymerizing factor)
- EXT1 (exostosin glycosyltransferase 1)
- HS3ST3B1 (heparan sulfate-glucosamine 3-sulfotransferase 3B1)
- LOC397380 (beta-1,4-galactosyltransferase 4)
- HS3ST5 (heparan sulfate-glucosamine 3-sulfotransferase 5)
- NDST3 (N-deacetylase and N-sulfotransferase 3)
- CHPF2 (chondroitin polymerizing factor 2)
- HS3ST1 (heparan sulfate-glucosamine 3-sulfotransferase 1)
- EXTL3 (exostosin like glycosyltransferase 3)
- UGDH (UDP-glucose 6-dehydrogenase)
- EXTL1 (exostosin like glycosyltransferase 1)
- CHST3 (carbohydrate sulfotransferase 3)

Identifier: GO:0030166
Synonyms: proteoglycan anabolism; proteoglycan biosynthesis; proteoglycan formation; proteoglycan synthesis
Parent terms: is a proteoglycan metabolic process; is a glycoprotein biosynthetic process
Child terms with annotated genes: heparan sulfate proteoglycan biosynthetic process (22); keratan sulfate proteoglycan biosynthetic process (4); chondroitin sulfate proteoglycan biosynthetic process (21); dermatan sulfate proteoglycan biosynthetic process (4)
